Organism: Homo sapiens
Source: Human Protein Atlas

Genes (322):
- TGFB1: (cell type enhanced, 436.8 nCPM)
- C2CD4D: (cell type enhanced, 8.8 nCPM)
- PTPN7: (cell type enhanced, 97.3 nCPM)
- DOCK10: (cell type enhanced, 426.8 nCPM)
- AKNA: (cell type enhanced, 139.9 nCPM)
- ADGRG5: (cell type enhanced, 25.3 nCPM)
- ICAM3: (cell type enhanced, 99.0 nCPM)
- B4GALNT1: (cell type enhanced, 6.9 nCPM)
- LINGO4: (cell type enhanced, 6.2 nCPM)
- RASA2: (cell type enhanced, 642.3 nCPM)
- SYTL3 (synaptotagmin like 3): (cell type enhanced, 1390.6 nCPM)
- MORC1: (cell type enhanced, 200.7 nCPM)
- GPR65: (cell type enhanced, 134.6 nCPM)
- DLX2: (cell type enhanced, 4.2 nCPM)
- PRR5-ARHGAP8: (cell type enhanced, 18.8 nCPM)
- PTH2: (cell type enhanced, 14.0 nCPM)
- TNFRSF11A (TNF receptor superfamily member 11a): (cell type enhanced, 51.0 nCPM)
- ATP8B4: (cell type enhanced, 435.5 nCPM)
- CD3E: (cell type enhanced, 58.7 nCPM)
- TMEM156: (cell type enhanced, 140.2 nCPM)
- CD7: (group enriched, 332.7 nCPM)
- ST3GAL1: (cell type enhanced, 362.9 nCPM)
- TBC1D10C: (cell type enhanced, 50.0 nCPM)
- PRKX: (cell type enhanced, 208.0 nCPM)
- TRMO: (cell type enhanced, 96.8 nCPM)
- IL7R: (group enriched, 3240.4 nCPM)
- IRF4: (cell type enhanced, 95.7 nCPM)
- ENSG00000289694: (cell type enhanced, 9.1 nCPM)
- TNFRSF18: (cell type enhanced, 224.2 nCPM)
- AFF3: (cell type enhanced, 1467.6 nCPM)
- RANBP2: (cell type enhanced, 547.3 nCPM)
- NR4A3: (cell type enhanced, 444.8 nCPM)
- APOBEC3G: (cell type enhanced, 45.7 nCPM)
- REL: (cell type enhanced, 620.5 nCPM)
- STAC: (cell type enhanced, 146.4 nCPM)
- TTC24: (cell type enhanced, 4.5 nCPM)
- NMUR1: (cell type enhanced, 6.8 nCPM)
- MAP3K8: (cell type enhanced, 548.2 nCPM)
- FCHO1: (cell type enhanced, 26.4 nCPM)
- SOCS1: (cell type enhanced, 179.2 nCPM)
- TC2N: (cell type enhanced, 60.6 nCPM)
- F2RL2: (cell type enhanced, 6.0 nCPM)
- PTGER4: (cell type enhanced, 169.8 nCPM)
- LTA: (cell type enriched, 2.4 nCPM)
- SPOCK2: (cell type enhanced, 189.5 nCPM)
- NCALD: (cell type enhanced, 535.9 nCPM)
- STAM: (cell type enhanced, 238.2 nCPM)
- LCK: (cell type enhanced, 53.6 nCPM)
- GIMAP5: (cell type enhanced, 3.1 nCPM)
- JMY: (cell type enhanced, 698.4 nCPM)
- PTGDR2: (cell type enhanced, 1.6 nCPM)
- SCML4: (cell type enhanced, 331.3 nCPM)
- IFNL1: (group enriched, 3.3 nCPM)
- TLE1: (cell type enhanced, 491.7 nCPM)
- IL2RG (interleukin 2 receptor subunit gamma): (cell type enhanced, 7.7 nCPM)
- IL26: (cell type enhanced, 15.6 nCPM)
- TG: (cell type enhanced, 106.8 nCPM)
- ETS1: (cell type enhanced, 387.5 nCPM)
- SASH3: (cell type enhanced, 29.4 nCPM)
- RUNX2: (cell type enhanced, 924.4 nCPM)
- ADGRE5: (cell type enhanced, 524.8 nCPM)
- ITK: (cell type enhanced, 135.9 nCPM)
- GPR174: (cell type enhanced, 26.7 nCPM)
- PARP8 (poly(ADP-ribose) polymerase family member 8): (cell type enhanced, 612.5 nCPM)
- TRGV9: (cell type enhanced, 14.3 nCPM)
- BTG1: (cell type enhanced, 1944.9 nCPM)
- TBC1D31: (cell type enhanced, 65.8 nCPM)
- IL23R: (cell type enriched, 142.9 nCPM)
- ITGB7: (cell type enhanced, 35.8 nCPM)
- RHBDF2: (cell type enhanced, 88.5 nCPM)
- CDC14A: (cell type enhanced, 730.7 nCPM)
- SCN1B: (cell type enhanced, 108.5 nCPM)
- TNFRSF25: (cell type enhanced, 131.8 nCPM)
- PTPN22: (cell type enhanced, 465.3 nCPM)
- NCR2: (group enriched, 8.8 nCPM)
- MALT1: (cell type enhanced, 328.7 nCPM)
- PLEKHA2: (cell type enhanced, 274.0 nCPM)
- GPR42: (cell type enhanced, 4.8 nCPM)
- SLAMF1: (cell type enhanced, 55.0 nCPM)
- UBASH3A: (cell type enhanced, 11.0 nCPM)
- FNBP1: (cell type enhanced, 811.8 nCPM)
- CYGB: (cell type enhanced, 32.4 nCPM)
- CCDC97: (cell type enhanced, 82.2 nCPM)
- IL2RA: (cell type enhanced, 160.1 nCPM)
- ZBED4: (cell type enhanced, 145.6 nCPM)
- SEPTIN6: (cell type enhanced, 312.9 nCPM)
- C16orf54: (cell type enhanced, 59.3 nCPM)
- CD2: (group enriched, 131.5 nCPM)
- CD40LG: (cell type enhanced, 20.5 nCPM)
- P2RY10: (group enriched, 44.7 nCPM)
- GABPB1: (cell type enhanced, 188.7 nCPM)
- FES: (cell type enhanced, 65.5 nCPM)
- PRKCH: (cell type enhanced, 435.9 nCPM)
- TESPA1: (cell type enhanced, 91.5 nCPM)
- KLF2: (cell type enhanced, 408.3 nCPM)
- FXYD7: (cell type enhanced, 58.8 nCPM)
- RGCC: (cell type enhanced, 333.5 nCPM)
- MPV17L: (cell type enhanced, 1.7 nCPM)
- KLRB1: (group enriched, 955.1 nCPM)
- FXYD5: (cell type enhanced, 529.2 nCPM)
- WDR74: (cell type enhanced, 131.7 nCPM)
- SH2D2A: (cell type enhanced, 17.1 nCPM)
- CYTIP: (cell type enhanced, 267.7 nCPM)
- GIMAP2: (cell type enhanced, 31.7 nCPM)
- RAB8B: (cell type enhanced, 442.8 nCPM)
- SRGN: (cell type enhanced, 2540.3 nCPM)
- FKBP5: (cell type enhanced, 1778.0 nCPM)
- CXCR4: (cell type enhanced, 1589.7 nCPM)
- CD37: (cell type enhanced, 186.7 nCPM)
- CSF2: (cell type enhanced, 59.2 nCPM)
- OPRM1: (cell type enhanced, 48.2 nCPM)
- CCND3: (cell type enhanced, 723.2 nCPM)
- ARHGAP10: (cell type enhanced, 632.1 nCPM)
- RFTN1: (cell type enhanced, 195.9 nCPM)
- GPR183: (cell type enhanced, 192.6 nCPM)
- CNOT6L: (cell type enhanced, 660.5 nCPM)
- TRGV10: (group enriched, 3.0 nCPM)
- IFFO2: (cell type enhanced, 140.3 nCPM)
- OXNAD1: (cell type enhanced, 173.5 nCPM)
- XCL2: (group enriched, 208.3 nCPM)
- RNF125: (cell type enhanced, 16.7 nCPM)
- PGGHG: (cell type enhanced, 61.5 nCPM)
- KCTD9: (cell type enhanced, 164.9 nCPM)
- RFLNB: (cell type enhanced, 3.0 nCPM)
- IL4I1 (interleukin 4 induced 1): (cell type enhanced, 379.1 nCPM)
- PDE4A: (cell type enhanced, 297.4 nCPM)
- CD69: (group enriched, 1663.3 nCPM)
- ICOS: (group enriched, 148.1 nCPM)
- SATB1: (cell type enhanced, 398.1 nCPM)
- NFKB1: (cell type enhanced, 1999.1 nCPM)
- TNFSF14: (cell type enhanced, 40.7 nCPM)
- PPP1R16B: (cell type enhanced, 368.0 nCPM)
- SORCS1 (sortilin related VPS10 domain containing receptor 1): (cell type enhanced, 221.0 nCPM)
- TSC22D3 (TSC22 domain family member 3): (cell type enhanced, 1241.6 nCPM)
- EPGN: (cell type enhanced, 51.2 nCPM)
- CLEC2B: (cell type enhanced, 180.9 nCPM)
- KRT81: (cell type enhanced, 53.6 nCPM)
- TMEM184C: (group enriched, 233.9 nCPM)
- DUSP2: (cell type enhanced, 538.1 nCPM)
- NFATC1: (cell type enhanced, 122.1 nCPM)
- CORO1A (coronin 1A): (cell type enhanced, 103.9 nCPM)
- IL23A: (cell type enhanced, 24.9 nCPM)
- PIK3IP1: (cell type enhanced, 224.3 nCPM)
- CYP26C1: (cell type enhanced, 4.7 nCPM)
- GPR132: (cell type enhanced, 76.3 nCPM)
- TARP: (cell type enhanced, 44.8 nCPM)
- CAMK4: (cell type enhanced, 160.3 nCPM)
- EML4: (cell type enhanced, 1052.7 nCPM)
- ZNF700: (cell type enhanced, 2.1 nCPM)
- KLRF2: (cell type enhanced, 9.8 nCPM)
- TRDC (T cell receptor delta constant): (cell type enhanced, 109.3 nCPM)
- ZFP36L2: (cell type enhanced, 1799.0 nCPM)
- MDFIC: (cell type enhanced, 335.4 nCPM)
- HOXA9: (cell type enhanced, 25.9 nCPM)
- MYBL1: (cell type enhanced, 57.5 nCPM)
- ARHGAP9: (cell type enhanced, 78.9 nCPM)
- CYSLTR1: (cell type enhanced, 129.5 nCPM)
- GYPE: (cell type enhanced, 12.9 nCPM)
- TMC8: (cell type enhanced, 86.0 nCPM)
- FCMR: (cell type enhanced, 42.3 nCPM)
- TEC: (cell type enhanced, 154.8 nCPM)
- PIWIL3: (group enriched, 37.1 nCPM)
- CARD11: (cell type enhanced, 203.5 nCPM)
- TCF7: (cell type enhanced, 203.7 nCPM)
- IL12RB1: (cell type enhanced, 14.5 nCPM)
- GPR171: (cell type enhanced, 32.1 nCPM)
- FAM124B (family with sequence similarity 124 member B): (cell type enhanced, 13.3 nCPM)
- ZFP92: (cell type enhanced, 5.0 nCPM)
- HSH2D: (cell type enhanced, 94.5 nCPM)
- H1-3: (cell type enhanced, 122.8 nCPM)
- RLN1: (cell type enhanced, 2.5 nCPM)
- LY9: (cell type enhanced, 28.3 nCPM)
- ABCB1: (cell type enhanced, 147.7 nCPM)
- PRMT9: (cell type enhanced, 438.1 nCPM)
- GPR150: (cell type enhanced, 2.8 nCPM)
- RASAL3: (cell type enhanced, 54.8 nCPM)
- KRT83: (cell type enhanced, 2.0 nCPM)
- LIMD2 (LIM domain containing 2): (cell type enhanced, 3.2 nCPM)
- KLRC2: (cell type enhanced, 3.0 nCPM)
- IL2: (group enriched, 11.6 nCPM)
- CCR4: (group enriched, 13.6 nCPM)
- IL12RB2: (cell type enhanced, 84.7 nCPM)
- TRAT1: (cell type enhanced, 24.1 nCPM)
- TRGC1 (T cell receptor gamma constant 1): (cell type enhanced, 8.6 nCPM)
- UBASH3B: (cell type enhanced, 264.2 nCPM)
- STAT4: (cell type enhanced, 843.2 nCPM)
- KLHL6: (cell type enhanced, 109.4 nCPM)
- HOXA10 (homeobox A10): (cell type enhanced, 1.6 nCPM)
- LTB: (cell type enhanced, 19.2 nCPM)
- SNX20: (cell type enhanced, 15.5 nCPM)
- NCR3: (cell type enhanced, 17.3 nCPM)
- RORC: (cell type enhanced, 52.6 nCPM)
- TMIGD2: (group enriched, 139.5 nCPM)
- FLT3LG (fms related receptor tyrosine kinase 3 ligand): (cell type enhanced, 10.0 nCPM)
- S1PR1 (sphingosine-1-phosphate receptor 1): (cell type enhanced, 23.5 nCPM)
- TSPAN32: (cell type enhanced, 37.0 nCPM)
- C20orf202: (cell type enhanced, 1.2 nCPM)
- RUNX3: (cell type enhanced, 271.8 nCPM)
- PIK3CD (phosphatidylinositol-4,5-bisphosphate 3-kinase catalytic subunit delta): (cell type enhanced, 124.8 nCPM)
- STK26: (cell type enhanced, 85.4 nCPM)
- HIC1: (cell type enhanced, 27.0 nCPM)
- LST1: (cell type enhanced, 105.7 nCPM)
- SHISAL2A: (cell type enhanced, 31.5 nCPM)
- TOX: (cell type enhanced, 679.8 nCPM)
- TNFSF8 (TNF superfamily member 8): (cell type enhanced, 51.3 nCPM)
- SH2D1B: (group enriched, 42.5 nCPM)
- ZNF831 (zinc finger protein 831): (cell type enhanced, 35.5 nCPM)
- EFCAB8: (cell type enhanced, 12.2 nCPM)
- CRTAM: (cell type enhanced, 21.4 nCPM)
- ITGAD: (cell type enhanced, 13.1 nCPM)
- RGS1: (cell type enhanced, 350.9 nCPM)
- LSP1: (cell type enhanced, 13.8 nCPM)
- KIT (KIT proto-oncogene, receptor tyrosine kinase): (cell type enhanced, 512.9 nCPM)
- ITGA4: (cell type enhanced, 255.3 nCPM)
- LIF: (cell type enhanced, 55.8 nCPM)
- RIN3: (cell type enhanced, 198.4 nCPM)
- CCR6: (cell type enhanced, 1.8 nCPM)
- KCNK17: (cell type enhanced, 7.0 nCPM)
- SHANK1: (cell type enhanced, 34.1 nCPM)
- ENSG00000272980: (cell type enhanced, 22.1 nCPM)
- IRGM: (cell type enhanced, 9.7 nCPM)
- FFAR3: (cell type enhanced, 4.2 nCPM)
- TEX14: (cell type enhanced, 533.2 nCPM)
- TNFRSF9: (cell type enhanced, 19.1 nCPM)
- ZNF331: (cell type enhanced, 941.2 nCPM)
- FSD1: (cell type enhanced, 26.6 nCPM)
- CASP8: (cell type enhanced, 190.3 nCPM)
- LEPROTL1: (cell type enhanced, 242.2 nCPM)
- AREG: (cell type enhanced, 3588.5 nCPM)
- CASP3: (cell type enhanced, 164.7 nCPM)
- TXNIP: (cell type enhanced, 1613.7 nCPM)
- CD53: (cell type enhanced, 310.7 nCPM)
- CD200R1 (CD200 receptor 1): (cell type enhanced, 30.5 nCPM)
- ANKRD28: (cell type enhanced, 861.0 nCPM)
- CD83: (cell type enhanced, 423.2 nCPM)
- PTGER2: (cell type enhanced, 29.7 nCPM)
- IL21R: (cell type enhanced, 27.4 nCPM)
- OR4D1: (cell type enhanced, 3.6 nCPM)
- CD96: (cell type enhanced, 734.9 nCPM)
- GIMAP6 (GTPase, IMAP family member 6): (cell type enhanced, 34.6 nCPM)
- ARL4C: (cell type enhanced, 186.0 nCPM)
- CXCR6: (cell type enhanced, 27.4 nCPM)
- IL9R: (cell type enhanced, 5.8 nCPM)
- TAMALIN: (cell type enhanced, 116.1 nCPM)
- TRGC2: (cell type enhanced, 22.2 nCPM)
- NLRC3: (cell type enhanced, 58.9 nCPM)
- ZBTB1: (cell type enhanced, 262.4 nCPM)
- MPZL3: (cell type enhanced, 201.9 nCPM)
- ARRDC2: (cell type enhanced, 61.4 nCPM)
- EVI2A: (cell type enhanced, 18.8 nCPM)
- TNFSF11: (cell type enriched, 146.8 nCPM)
- GPR68: (cell type enhanced, 59.7 nCPM)
- LPXN: (cell type enhanced, 348.1 nCPM)
- TSPYL2: (cell type enhanced, 230.1 nCPM)
- XCL1: (group enriched, 314.2 nCPM)
- STK17B: (cell type enhanced, 639.1 nCPM)
- UBE2S (ubiquitin conjugating enzyme E2 S): (cell type enhanced, 194.8 nCPM)
- DPPA4: (cell type enhanced, 22.0 nCPM)
- IKZF1: (cell type enhanced, 478.1 nCPM)
- PTGDR: (cell type enhanced, 57.5 nCPM)
- SMARCA2: (cell type enhanced, 690.6 nCPM)
- RCSD1 (RCSD domain containing 1): (cell type enhanced, 186.2 nCPM)
- CPNE7: (cell type enhanced, 48.2 nCPM)
- SIGLEC7: (cell type enhanced, 13.6 nCPM)
- CERK: (cell type enhanced, 110.4 nCPM)
- TNFRSF4: (cell type enhanced, 126.9 nCPM)
- TRAF3IP3: (cell type enhanced, 88.8 nCPM)
- ABHD15: (cell type enhanced, 52.0 nCPM)
- RHOH: (cell type enhanced, 328.4 nCPM)
- JAML: (cell type enhanced, 120.2 nCPM)
- COL24A1: (cell type enhanced, 134.5 nCPM)
- GFI1: (cell type enhanced, 22.1 nCPM)
- ZAP70: (cell type enhanced, 30.0 nCPM)
- GNRH1: (cell type enhanced, 10.3 nCPM)
- IL2RB: (cell type enhanced, 49.7 nCPM)
- C20orf204: (cell type enhanced, 19.0 nCPM)
- SOST: (cell type enhanced, 6.1 nCPM)
- C1orf141: (cell type enhanced, 32.6 nCPM)
- MYO1G: (cell type enhanced, 26.7 nCPM)
- BACH2: (cell type enhanced, 908.4 nCPM)
- CD48: (cell type enhanced, 122.2 nCPM)
- CRACR2A: (cell type enhanced, 113.1 nCPM)
- TXK: (cell type enhanced, 490.6 nCPM)
- RPS6KA3 (ribosomal protein S6 kinase A3): (cell type enhanced, 586.0 nCPM)
- IFI44: (cell type enhanced, 54.4 nCPM)
- TOX2: (cell type enhanced, 252.2 nCPM)
- JUND: (cell type enhanced, 2148.7 nCPM)
- DENND1C: (cell type enhanced, 24.2 nCPM)
- KCNQ5: (cell type enhanced, 544.6 nCPM)
- NFKBID: (cell type enhanced, 134.0 nCPM)
- CD300LF: (cell type enhanced, 22.9 nCPM)
- TNFSF9: (cell type enhanced, 20.6 nCPM)
- RNF122: (cell type enhanced, 67.5 nCPM)
- GBP5: (cell type enhanced, 39.7 nCPM)
- TNFAIP3: (cell type enhanced, 2537.4 nCPM)
- P2RY8: (cell type enhanced, 261.9 nCPM)
- WDR86: (cell type enhanced, 39.5 nCPM)
- KRT86: (cell type enhanced, 61.1 nCPM)
- SPRY1: (cell type enhanced, 234.5 nCPM)
- ID2: (cell type enhanced, 877.6 nCPM)
- ZNF92: (cell type enhanced, 59.2 nCPM)
- SCX: (cell type enhanced, 45.0 nCPM)
- SLC35E1: (cell type enhanced, 5.4 nCPM)
- CCR9: (cell type enhanced, 8.3 nCPM)
- SLAMF6: (cell type enhanced, 37.8 nCPM)
- IL17F: (group enriched, 4.1 nCPM)
- ASTL (astacin like metalloendopeptidase): (cell type enhanced, 56.9 nCPM)
- BRD1: (cell type enhanced, 204.4 nCPM)
- ZC3H12B: (cell type enhanced, 446.5 nCPM)
- TRBC1: (group enriched, 165.4 nCPM)
- SKAP1: (cell type enhanced, 386.0 nCPM)
- SCART1: (cell type enhanced, 105.5 nCPM)
- TRBC2: (cell type enhanced, 59.3 nCPM)
- CIDEB: (cell type enhanced, 2.2 nCPM)
- HOXA5: (cell type enhanced, 2.2 nCPM)
- FYN: (cell type enhanced, 1307.3 nCPM)
- SP140: (cell type enhanced, 66.0 nCPM)
- CTSW: (cell type enhanced, 145.9 nCPM)
- GPR82: (cell type enhanced, 22.6 nCPM)
- TAS2R14: (cell type enhanced, 1.2 nCPM)
- ABCB5: (group enriched, 87.9 nCPM)
- ENSG00000283321: (cell type enhanced, 11.4 nCPM)

Gene class: Elevated expression in Innate lymphoid cells (cell type)
